# autosomal recessive dyskeratosis congenita 6

Organism: Xenopus laevis
Source: Alliance of Genome Resources disease annotations
Evidence codes: IEA electronic annotation

A dyskeratosis congenita that has material basis in an autosomal recessive mutation of the PARN gene on chromosome 16p13.12.

Associated genes (2):
- parn.L (poly(A)-specific ribonuclease L homeolog): implicated via orthology, IEA based on PARN (Hsa)
- parn.S (poly(A)-specific ribonuclease S homeolog): implicated via orthology, IEA based on PARN (Hsa)

Identifier: DOID:0070024
Synonyms: DKCB6
Parent terms: is a Autosomal Recessive Dyskeratosis Congenita
